# Zfp263 (zinc finger protein 263)

Organism: Mus musculus
Source: TFLink, small- and large-scale evidence

Targets (1):
Col11a2
